Organism: Danio rerio
Source: ZFIN single-gene phenotypes, by affected structure or process
Aspect: zebrafish anatomy

Genes whose perturbation gives this phenotype (1):
- cog4 (component of oligomeric golgi complex 4): (present) cog4<b1312/b1312> ZDB-PUB-181006-2

Phenotype: otic vesicle ventral protrusion
Otic vesicle protrusion that is initially ventrally located and then fuses with the lateral protrusion, giving rise to the pillar of the lateral semicircular canal.
Identifier: ZFA:0001716
Parent terms: is a otic vesicle protrusion
